GO term: positive regulation of activated CD8-positive, alpha-beta T cell apoptotic process
Species: Rattus norvegicus
Database: Gene Ontology annotations
Description: Any process that activates or increases the frequency, rate or extent of activated CD8-positive, alpha-beta T cell apoptotic process.
Identifier: GO:1905404
Synonyms: positive regulation of activated CD8-positive, alpha-beta T lymphocyte apoptotic process; positive regulation of activated CD8-positive, alpha-beta T-cell apoptotic process; positive regulation of activated CD8-positive, alpha-beta T-lymphocyte apoptotic process; up regulation of activated CD8-positive, alpha-beta T cell apoptotic process; up regulation of activated CD8-positive, alpha-beta T lymphocyte apoptotic process; up regulation of activated CD8-positive, alpha-beta T-cell apoptotic process
Parent terms: is a positive regulation of T cell apoptotic process; is a regulation of activated CD8-positive, alpha-beta T cell apoptotic process
Regulates: positively regulates activated CD8-positive, alpha-beta T cell apoptotic process
Aspect: biological process
Evidence codes: ISO sequence orthology

Genes annotated directly (1):
- Cd274 (CD274 molecule): involved in, ISO
